Organism: Mus musculus
Source: miEAA, miRWalk GO mature

microRNAs (4):
mmu-miR-124-3p, mmu-miR-15a-5p, mmu-miR-340-5p, mmu-miR-425-5p

microRNA set: GO0043021 ribonucleoprotein complex binding
